Organism: Homo sapiens
Source: DGIdb

Targets (4):
- MITF (melanocyte inducing transcription factor): DTC
- GLP1R (glucagon like peptide 1 receptor): DTC
- EHMT2 (euchromatic histone lysine methyltransferase 2): DTC
- IDH1 (isocitrate dehydrogenase (NADP(+)) 1): DTC

Compound: METAPHIT METHANESULFONATE
